# OLMESARTAN MEDOXOMIL

Organism: Homo sapiens
Source: Probes & Drugs

Targets (10):
- ABCB11 (ATP binding cassette subfamily B member 11): cellular pActivity 5.33
- ABCC3 (ATP binding cassette subfamily C member 3): cellular pActivity 5.7
- ABCC4 (ATP binding cassette subfamily C member 4 (PEL blood group)): cellular pActivity 4.54
- AGTR1 (angiotensin II receptor type 1): antagonist; biochemical pActivity 8.1; drug target
- AGTR2 (angiotensin II receptor type 2): biochemical pActivity 4.13
- CYP3A4 (cytochrome P450 family 3 subfamily A member 4): biochemical pActivity 4.6
- PDE3A (phosphodiesterase 3A): biochemical pActivity 4.96
- PDE4D (phosphodiesterase 4D): biochemical pActivity 5.41
- SLCO1B1 (solute carrier organic anion transporter family member 1B1): cellular pActivity 6.14
- SLCO1B3 (solute carrier organic anion transporter family member 1B3): cellular pActivity 6.06
